Organism: Homo sapiens
Source: Enrichr library DisGeNET
Set type: genes associated with a disease
Resource: https://www.disgenet.org

Genes (34):
CDK2AP2 SUB1 VPS41 CTNNBL1 PLA2G6 TSC1 CDKN2B S100A4 LAMTOR2 POT1 CDK4 CDK2 CDK6 MC1R COL17A1 RASSF7 CMM OCA2 TERF2IP SF3B6 TERT MTAP CDKN2A ASIP RPP14
SAI1 CHD5 ACD NRAS BAP1 BRAF HRAS S100A9 MGMT

Gene list: Hereditary Melanoma
